# PD134380

Organism: Homo sapiens
Source: Probes & Drugs

Targets (6):
- MTOR (mechanistic target of rapamycin kinase): biochemical pActivity 5.78
- PIK3CA (phosphatidylinositol-4,5-bisphosphate 3-kinase catalytic subunit alpha): biochemical pActivity 7.89
- PIK3CB (phosphatidylinositol-4,5-bisphosphate 3-kinase catalytic subunit beta): cellular pActivity 6.5
- PIK3CD (phosphatidylinositol-4,5-bisphosphate 3-kinase catalytic subunit delta): cellular pActivity 6.62
- PIK3CG (phosphatidylinositol-4,5-bisphosphate 3-kinase catalytic subunit gamma): biochemical pActivity 6.54
- PIK3R1 (phosphoinositide-3-kinase regulatory subunit 1): biochemical pActivity 7.89
